XMD8-87
Homo sapiens, Probes & Drugs

Targets (5):
- FRK (fyn related Src family tyrosine kinase): inhibitor
- LRRK2 (leucine rich repeat kinase 2): biochemical pActivity 7.1
- MAPK7 (mitogen-activated protein kinase 7): biochemical pActivity 6.17; cellular pActivity 5.88
- PTK6 (protein tyrosine kinase 6): inhibitor; biochemical pActivity 6.91
- TNK2 (tyrosine kinase non receptor 2): inhibitor; biochemical pActivity 7.32
